ERT1 (Ert1p)
Saccharomyces cerevisiae, TFLink, small- and large-scale evidence

Targets (201):
VPS17, GID8, LOH1, AIM14, VTI1, ZIM17, RAI1, ICT1, DIP5, AQR1, PET9, ARG4, MAE1, CAF130, VID24, MDH1, ADR1, SWI5, SMB1, TIM21, PHO5, DSE3, IRC19, MSF1, AYR1,
ARP2, MIX17, MIC27, MOT3, RPB3, ADD66, ERJ5, TAF8, GEP3, JSN1, PCK1, ATO2, UME6, TAF12, HSP82, PHO12, OXR1, OLE1, GRE2, TKL1, COX5A, SIS1, SOK2, PYC1, AHA1,
BNI5, RNH203, TOS4, OCH1, ERT1, FBP1, HHT1, MBF1, BXI1, NET1, MPC3, PHM6, ETR1, CRP1, RPN10, RGA2, NTA1, CYC1, YOX1, GIS1, ADE1, CUZ1, SRV2, FMP48, ALF1,
SNX3, CYT1, GPT2, ATP12, TMA22, SWI1, MRPL51, USE1, QCR6, HSC82, RDI1, IMA5, NIF3, PCL1, MRPS17, ECM2, GVP36, OCA1, ZRT1, GAT1, PHO11, BFR1, SCP1, RRT1, GPX2,
SHM2, HAP4, SIP5, MCH4, ADD37, TAF9, TYR1, LSM3, ATP4, DOT5, THI73, ASF1, RHO5, COX16, PMA1, ARG80, ATF2, YPC1, CSR2, MDJ1, HXT2, ICY1, YKU70, ADE17, ARC15,
ATG19, AAH1, UBP7, RPN8, ASK1, FES1, ARC1, SED5, YCK1, AIM29, RMD5, GTR1, ADH7, EFM6, SFP1, SFC1, CAP1, FAA1, RHO2, UBC4, GCV1, SHP1, HIS3, PRE6, UIP4,
PIN4, HUA1, TAF11, SOL2, NBP1, OM14, CPR6, SPO24, IPT1, PET111, PRE5, PHD1, QDR3, AGE2, SSY1, PTR2, VPS1, ADI1, GRX3, KRE6, IZH4, HXT8, DCS1, PUP2, PEX14,
UPS2, SRN2, ERG20, SEC17, RTS3, SGN1, OPI10, UGP1, STI1, QRI7, IZH2, FBP26, TIM50, RPM2, LSC2, TPS1, PDC1, HXT13, LGE1, SGS1, SPR1, PET127, HFD1, CDC21, OPI1,
MRP8
